microRNA set: negative regulation of adherens junction organization (GO:1903392)
Species: Rattus norvegicus
Database: miEAA, GO Annotations indirect mature

microRNAs (4):
- rno-miR-150-5p
- rno-miR-203a-3p
- rno-miR-29a-3p
- rno-miR-29b-3p
